# biliverdin reductase (NADPH) activity

Organism: Mus musculus
Source: Gene Ontology annotations
Aspect: molecular function
Evidence codes: IEA electronic annotation; ISO sequence orthology; ISS sequence or structural similarity

Catalysis of the reaction: bilirubin IXalpha + NADP+ = biliverdin IXalpha + NADPH + H+.

Genes annotated directly (1):
- Blvra (biliverdin reductase A): enables, ISS; ISO; IEA

Identifier: GO:0106277
Synonyms: biliverdin reductase (NADP+) activity
Parent terms: is a biliverdin reductase [NAD(P)H] activity
